GO term: SREBP-SCAP-Insig complex
Species: Xenopus tropicalis
Database: Gene Ontology annotations
Description: A protein complex formed by the association of sterol regulatory element binding protein (SREBP), SREBP-cleavage-activating protein (SCAP), and an Insig protein (Insig-1 or Insig-2) in the ER membrane.
Identifier: GO:0032937
Parent terms: is a membrane protein complex; is a endoplasmic reticulum protein-containing complex; part of endoplasmic reticulum membrane
Aspect: cellular component
Evidence codes: IBA biological aspect of ancestor

Genes annotated directly (2):
- insig1 (insulin induced gene 1): part of, IBA
- insig2 (insulin induced gene 2): part of, IBA
